Relations of Homo sapiens PPIAL4E in curated interaction databases, through Pathway Commons

PPIAL4E interacts with PNN (BioGRID) [PMID 30021884]; PPIAL4G (BioGRID) [PMID 28514442].